Relations of Homo sapiens NAIF1 in curated interaction databases, through Pathway Commons

NAIF1 interacts with APBB2 (IntAct) [PMID 32814053]; CCNDBP1 (IntAct/BioGRID) [PMID 25416956]; H4C1 (BioGRID) [PMID 30804502]; H4C11 (BioGRID) [PMID 30804502]; H4C12 (BioGRID) [PMID 30804502]; H4C13 (BioGRID) [PMID 30804502]; H4C14 (BioGRID) [PMID 30804502]; H4C15 (BioGRID) [PMID 30804502]; H4C16 (BioGRID) [PMID 30804502]; H4C2 (BioGRID) [PMID 30804502]; H4C3 (BioGRID) [PMID 30804502]; H4C4 (BioGRID) [PMID 30804502]; H4C5 (BioGRID) [PMID 30804502]; H4C6 (BioGRID) [PMID 30804502]; H4C8 (BioGRID) [PMID 30804502]; H4C9 (BioGRID) [PMID 30804502]; HARBI1 (IntAct/BioGRID) [PMID 28514442, 33961781]; ING5 (BioGRID) [PMID 33961781]; INTS3 (BioGRID) [PMID 20133760]; INTS5 (BioGRID) [PMID 20133760]; INTS6 (BioGRID) [PMID 20133760]; PAX4 (BioGRID) [PMID 32296183]; PRNP (BioGRID) [PMID 36543142]; SOX14 (IntAct/BioGRID) [PMID 25416956, 31515488]; TERF2 (IntAct/BioGRID) [PMID 21044950].
NAIF1 interacts with TERF2IP (IntAct/BioGRID) [PMID 21044950].